# alkenylglycerophosphocholine hydrolase activity (GO:0047408)

Organism: Homo sapiens
Source: miEAA, GO Annotations indirect mature

microRNAs (16):
- hsa-miR-516b-5p
- hsa-miR-589-3p
- hsa-miR-335-5p
- hsa-miR-4655-5p
- hsa-miR-1289
- hsa-miR-4654
- hsa-miR-4725-3p
- hsa-miR-5702
- hsa-miR-4747-5p
- hsa-miR-4294
- hsa-miR-3198
- hsa-miR-5196-5p
- hsa-miR-625-5p
- hsa-miR-4309
- hsa-miR-4271
- hsa-miR-6780b-5p
